peptidyl-histidine dephosphorylation (GO:0035971)
Homo sapiens, miEAA, GO Annotations indirect mature

microRNAs (4):
- hsa-miR-181a-5p
- hsa-miR-122-5p
- hsa-miR-197-3p
- hsa-miR-877-5p
